Set: GOBP_REGULATION_OF_CHEMOTAXIS
Species: Homo sapiens
Database: MSigDB 2026.2.Hs, GO biological process
Description: regulation of chemotaxis
Exact source: GO:0050920

Members (196):
ADAM10, ADAM17, ADGRA2, AIF1, AKIRIN1, ANGPT2, ANO6, APP, ATOH7, AZU1, BMPR2, BST1, C1QBP, C3AR1, C5, C5AR1, C5AR2, CALR, CAMK1D, CASR, CCL1, CCL19, CCL2, CCL21, CCL26,
CCL3, CCL4, CCL5, CCL7, CCN3, CCR1, CCR2, CCR6, CCR7, CD74, CDH13, CMKLR1, CORO1B, CREB3, CSF1, CSF1R, CTTN, CX3CR1, CXCL10, CXCL12, CXCL13, CXCL17, CXCL8, CXCR1, CXCR2,
CXCR3, CYRIB, DAPK2, DDT, DEFB124, DEFB131A, DNM1L, DPP4, DSCAM, DUSP1, DUSP3, EDN1, EDN2, EDN3, EFNB2, ELANE, F2RL1, F3, F7, FGF1, FGF16, FGF18, FGF2, FGF4, FGFR1,
FPR2, GAS6, GPR183, GREM1, GSTP1, HMGB1, HRG, HSPB1, IL12A, IL16, IL23A, IL34, IL6, IL6R, ITGA2, JAM3, KDR, KIF21A, KLRC4-KLRK1, KLRK1, LGALS9, LGMN, LPAR1, LYN, MAPK1,
MAPK3, MCU, MDK, MEGF8, MET, MICOS10-NBL1, MIF, MIR149, MIR15A, MIR16-1, MIR223, MIR34A, MIR424, MOSPD2, MPP1, MSTN, MTUS1, MYCBP2, MYO1F, NBL1, NCKAP1L, NEDD9, NINJ1, NOTCH1, NOVA2,
NRP1, NTF3, NTRK3, OXSR1, P2RX4, P2RY12, PADI2, PDGFB, PDGFD, PDGFRA, PDGFRB, PERP, PGF, PLA2G7, PLXNA3, PLXNA4, POU4F2, PPM1F, PRKD1, PRKD2, PTK2, PTK2B, PTN, PTPN2, PTPRO,
RAC1, RAC2, RARRES2, RIN3, RIPOR2, ROBO1, ROBO2, ROBO3, S100A14, S100A7, S1PR1, SCG2, SEMA5A, SERPINE1, SLAMF8, SLC8B1, SLIT1, SLIT2, SMAD3, SMOC2, SPI1, STAP1, STK39, STX3, STX4,
SWAP70, TGFB1, THBS1, THBS4, TIRAP, TMSB4X, TNFAIP6, TNFSF18, TREM2, TRPV4, TUBB2B, USP14, VEGFA, VEGFB, VEGFC, VEGFD, WNK1, WNT5A, XCL1, YTHDF1, ZNF580
